Factor: CDK12 (cyclin dependent kinase 12) (part 2 of 3)
Species: Homo sapiens
Database: GTRD 20.06
Method: at least one ChIP-seq meta-cluster of the factor in the promoter, -1000 to +100 bp from the transcription start site

Bound genes, continued:
ENSG00000259354, ENSG00000259424, ENSG00000259467, ENSG00000259498, ENSG00000259522, ENSG00000259557, ENSG00000259577, ENSG00000259595, ENSG00000259632, ENSG00000259775, ENSG00000259784, ENSG00000259788, ENSG00000259826, ENSG00000259843, ENSG00000259863, ENSG00000259867, ENSG00000259943, ENSG00000259953, ENSG00000260000, ENSG00000260007, ENSG00000260093, ENSG00000260101, ENSG00000260148, ENSG00000260170, ENSG00000260213,
ENSG00000260219, ENSG00000260233, ENSG00000260274, ENSG00000260282, ENSG00000260285, ENSG00000260342, ENSG00000260404, ENSG00000260430, ENSG00000260475, ENSG00000260479, ENSG00000260493, ENSG00000260519, ENSG00000260526, ENSG00000260572, ENSG00000260584, ENSG00000260641, ENSG00000260669, ENSG00000260729, ENSG00000260735, ENSG00000260774, ENSG00000260778, ENSG00000260874, ENSG00000260927, ENSG00000261002, ENSG00000261067,
ENSG00000261071, ENSG00000261202, ENSG00000261242, ENSG00000261423, ENSG00000261439, ENSG00000261459, ENSG00000261553, ENSG00000261575, ENSG00000261717, ENSG00000261884, ENSG00000261886, ENSG00000262099, ENSG00000262481, ENSG00000262633, ENSG00000263212, ENSG00000263293, ENSG00000263370, ENSG00000263627, ENSG00000263884, ENSG00000263934, ENSG00000263958, ENSG00000263963, ENSG00000264070, ENSG00000264488, ENSG00000264538,
ENSG00000264575, ENSG00000264772, ENSG00000264920, ENSG00000265008, ENSG00000265342, ENSG00000265818, ENSG00000266891, ENSG00000267001, ENSG00000267002, ENSG00000267059, ENSG00000267110, ENSG00000267179, ENSG00000267228, ENSG00000267261, ENSG00000267265, ENSG00000267282, ENSG00000267287, ENSG00000267314, ENSG00000267321, ENSG00000267322, ENSG00000267334, ENSG00000267375, ENSG00000267422, ENSG00000267477, ENSG00000267519,
ENSG00000267598, ENSG00000267618, ENSG00000267676, ENSG00000267699, ENSG00000267740, ENSG00000267751, ENSG00000267858, ENSG00000267905, ENSG00000267986, ENSG00000268061, ENSG00000268107, ENSG00000268173, ENSG00000268364, ENSG00000268400, ENSG00000268744, ENSG00000268750, ENSG00000268790, ENSG00000268804, ENSG00000268870, ENSG00000269038, ENSG00000269054, ENSG00000269145, ENSG00000269303, ENSG00000269533, ENSG00000269590,
ENSG00000269859, ENSG00000269961, ENSG00000269968, ENSG00000270024, ENSG00000270177, ENSG00000270344, ENSG00000270604, ENSG00000270673, ENSG00000271002, ENSG00000271040, ENSG00000271119, ENSG00000271335, ENSG00000271380, ENSG00000271538, ENSG00000271727, ENSG00000271741, ENSG00000271784, ENSG00000271849, ENSG00000271853, ENSG00000271855, ENSG00000271938, ENSG00000271991, ENSG00000272057, ENSG00000272081, ENSG00000272086,
ENSG00000272104, ENSG00000272145, ENSG00000272146, ENSG00000272162, ENSG00000272192, ENSG00000272205, ENSG00000272259, ENSG00000272269, ENSG00000272277, ENSG00000272282, ENSG00000272384, ENSG00000272410, ENSG00000272438, ENSG00000272502, ENSG00000272525, ENSG00000272556, ENSG00000272562, ENSG00000272617, ENSG00000272645, ENSG00000272647, ENSG00000272662, ENSG00000272663, ENSG00000272677, ENSG00000272679, ENSG00000272721,
ENSG00000272734, ENSG00000272741, ENSG00000272752, ENSG00000272762, ENSG00000272772, ENSG00000272822, ENSG00000272853, ENSG00000272869, ENSG00000272888, ENSG00000272916, ENSG00000272921, ENSG00000272931, ENSG00000272969, ENSG00000272994, ENSG00000273004, ENSG00000273047, ENSG00000273049, ENSG00000273106, ENSG00000273154, ENSG00000273155, ENSG00000273184, ENSG00000273189, ENSG00000273217, ENSG00000273249, ENSG00000273269,
ENSG00000273345, ENSG00000273432, ENSG00000273596, ENSG00000273674, ENSG00000273734, ENSG00000274259, ENSG00000274322, ENSG00000274396, ENSG00000274430, ENSG00000274760, ENSG00000274864, ENSG00000274874, ENSG00000275198, ENSG00000275294, ENSG00000275559, ENSG00000275646, ENSG00000275674, ENSG00000275693, ENSG00000276116, ENSG00000276185, ENSG00000276718, ENSG00000276784, ENSG00000276991, ENSG00000277108, ENSG00000277511,
ENSG00000277583, ENSG00000277602, ENSG00000277694, ENSG00000277830, ENSG00000278020, ENSG00000278050, ENSG00000278144, ENSG00000278922, ENSG00000278952, ENSG00000278962, ENSG00000278982, ENSG00000279048, ENSG00000279122, ENSG00000279140, ENSG00000279164, ENSG00000279184, ENSG00000279212, ENSG00000279227, ENSG00000279257, ENSG00000279259, ENSG00000279306, ENSG00000279393, ENSG00000279430, ENSG00000279539, ENSG00000279584,
ENSG00000279613, ENSG00000279637, ENSG00000279689, ENSG00000279711, ENSG00000279742, ENSG00000279753, ENSG00000279827, ENSG00000279840, ENSG00000279901, ENSG00000280129, ENSG00000280161, ENSG00000280186, ENSG00000280187, ENSG00000280194, ENSG00000280233, ENSG00000280277, ENSG00000280303, ENSG00000280367, ENSG00000280417, ENSG00000280426, ENSG00000280440, ENSG00000280530, ENSG00000280607, ENSG00000280671, ENSG00000280717,
ENSG00000280987, ENSG00000281010, ENSG00000281126, ENSG00000281311, ENSG00000281348, ENSG00000282278, ENSG00000282381, ENSG00000282682, ENSG00000282827, ENSG00000282836, ENSG00000282840, ENSG00000283143, ENSG00000283208, ENSG00000283224, ENSG00000283321, ENSG00000283352, ENSG00000283580, ENSG00000283590, ENSG00000283635, ENTPD1-AS1, ENTPD4, ENTPD6, ENTR1, ENTREP3, ENY2,
EOGT, EOMES, EP400, EPB41, EPB41L3, EPB41L4B, EPC1, EPC1-AS1, EPC2, EPCIP-AS1, EPDR1, EPG5, EPHB1, EPHB2, EPHX1, EPHX2, EPM2A, EPM2A-DT, EPM2AIP1, EPN1, EPRS1, EPS15, EPS15L1, EPS8, EPS8L1,
ERAP1, ERAP2, ERBB2, ERBIN, ERC1, ERCC1, ERCC2, ERCC3, ERCC4, ERCC5, ERCC6L2, ERCC6L2-AS1, ERCC8, ERF, ERG28, ERGIC3, ERH, ERI1, ERICH6, ERICH6-AS1, ERLIN1, ERLIN2, ERMARD, ERMN, ERMP1,
ERN1, ERO1B, ERP29, ERP44, ERRFI1, ERV3-1, ERVK3-1, ESCO1, ESCO2, ESD, ESF1, ESR2, ESRP2, ESRRA, ESS2, ESYT1, ESYT2, ETF1, ETFB, ETFBKMT, ETFDH, ETFRF1, ETHE1, ETNK1-DT, ETS1,
ETS2, ETV3, ETV4, EVI5L, EVL, EWSR1, EXD2, EXD3, EXO5, EXOC2, EXOC3, EXOC4, EXOC5, EXOC6B, EXOC7, EXOC8, EXOSC2, EXOSC3, EXOSC4, EXOSC6, EXOSC7, EXOSC9, EXT1, EXTL2, EYA3,
EZH1, EZR, F5, F8, FAAP20, FABP5P3, FADS1, FADS2, FAF1, FAF2, FAHD1, FAHD2A, FALEC, FAM110A, FAM111A, FAM114A2, FAM120A, FAM120AOS, FAM120B, FAM131A, FAM131B-AS2, FAM131C, FAM133B, FAM133GP, FAM13B,
FAM149B1, FAM156A, FAM161A, FAM161B, FAM162A, FAM168A, FAM168B, FAM171A1, FAM171A2, FAM174A, FAM174A-DT, FAM177B, FAM187A, FAM193A, FAM204A, FAM20B, FAM216A, FAM217B, FAM219A, FAM21EP, FAM220A, FAM222A, FAM222B, FAM227B, FAM228B,
FAM241B, FAM24B, FAM3A, FAM43A, FAM53A, FAM53B, FAM76B, FAM78A, FAM78B, FAM81A, FAM86FP, FAM86HP, FAM8A1, FAM91A1, FAN1, FANCA, FANCD2, FANCE, FANCG, FANCL, FANCM, FARP2, FARSB, FAS, FASN,
FASTK, FASTKD3, FASTKD4, FASTKD5, FAT1, FAU, FAUP4, FBF1, FBH1, FBL, FBXL13, FBXL14, FBXL17, FBXL18, FBXL19, FBXL2, FBXL20, FBXL3, FBXL4, FBXL5, FBXL6, FBXL8, FBXL9P, FBXO11, FBXO15,
FBXO21, FBXO22, FBXO24, FBXO25, FBXO28, FBXO30, FBXO33, FBXO34, FBXO34-AS1, FBXO36, FBXO4, FBXO41, FBXO45, FBXO46, FBXO48, FBXO5, FBXO6, FBXO7, FBXO8, FBXO9, FBXW11, FBXW2, FBXW5, FBXW7, FBXW8,
FBXW9, FCF1, FCGRT, FCHO2, FCMR, FCRL3-AS1, FDFT1, FDX2, FEM1B, FEN1, FER, FERMT2, FERMT3, FERRY3, FGD5-AS1, FGD6, FGF22, FGF7, FGF9, FGFR1, FGFR1OP2, FH, FHIP1B, FHL1P1, FHOD1,
FIG4, FIGN, FIP1L1, FIRRM, FIS1, FITM2, FIZ1, FKBP11, FKBP14, FKBP15, FKBP1A, FKBP2, FKBP3, FKBP7, FKRP, FKTN, FKTN-AS1, FLAD1, FLI1, FLJ13224, FLJ30679, FLJ33534, FLNA, FLNC-AS1, FLOT2,
FLRT3, FLT1, FLT3LG, FLVCR1, FLVCR1-DT, FMC1, FMC1-LUC7L2, FMNL3, FMO5, FMR1-AS1, FNBP1L, FNBP4, FNDC1, FNDC11, FNDC3A, FNDC3B, FNDC5, FNIP1, FNIP2, FNTA, FNTB, FO704657.1, FOCAD-AS1, FOS, FOSB,
FOSL2, FOXD3, FOXD3-AS1, FOXJ1, FOXJ3, FOXK2, FOXM1, FOXN3, FOXN3-AS1, FOXO3, FOXP1, FOXRED1, FOXRED2, FPGS, FRA10AC1, FRAT2, FRG1, FRG1-DT, FRG1CP, FRG1HP, FRMD3, FRMD6, FRMD6-AS1, FRRS1, FRS2,
FRS3, FSAF1, FSCN1, FSD1L, FSIP1, FSTL3, FTCD, FTCDNL1, FTL, FTO, FTSJ3, FUBP1, FUBP3, FUNDC2, FUOM, FUS, FUT4, FUT8, FUZ, FXN, FXR1, FXR2, FXYD2, FYCO1, FYN,
FYRD1, FYTTD1, FZD1, FZD6, FZD8, FZR1, G2E3, G3BP1, G3BP2, G6PC3, G6PD, GAA, GABARAP, GABARAPL1, GABARAPL2, GABBR1, GABPA, GABPB1, GABRB3, GADD45A, GADD45B, GAK, GALE, GALK2, GALNS,
GALNT1, GALNT10, GALNT12, GALNT3, GALNT4, GALNT6, GALNT7, GALNT7-DT, GALT, GANC, GAPDH, GARIN5A, GARNL3, GARS1, GART, GAS5, GAS7, GATAD1, GATAD2A, GATAD2B, GATB, GATC, GATD1, GATD1-DT, GATM,
GBA1, GBA1LP, GBA2, GBF1, GBP1, GCA, GCC1, GCC2, GCC2-AS1, GCLC, GCLM, GCN1, GCNT1, GDAP1, GDAP2, GDE1, GDF11, GDF5, GDF9, GDI2, GDPD1, GDPGP1, GEMIN2, GEMIN4, GEMIN5,
GEMIN6, GEMIN7, GEN1, GET1, GET3, GET4, GFER, GFI1, GFM1, GFM2, GFOD1, GFOD2, GFPT1, GFRA1, GGA1, GGCX, GGPS1, GGT7, GHDC, GHET1, GID8, GIGYF2, GIMAP1, GIMAP1-GIMAP5, GIMAP2,
GIMAP5, GIMAP6, GIMAP7, GIN1, GINS1, GINS2, GINS3, GINS4, GIPC1, GIPC2, GIT2, GJC1, GK5, GLB1, GLB1L, GLCCI1, GLCE, GLDC, GLE1, GLG1, GLI1, GLI4, GLIPR1L1, GLIPR2, GLIS1,
GLIS3, GLMN, GLMP, GLOD4, GLRA1, GLRA3, GLRX, GLRX5, GLS, GLT8D1, GLUD1, GLUD1P2, GLUD1P3, GLUL, GLYATL1, GLYATL1-AS1, GLYR1, GM2A, GMCL1, GMDS, GMDS-DT, GMEB2, GMFB, GMNN, GMPPA,
GMPR2, GNA13, GNA15-DT, GNAI2, GNAI3, GNAS, GNAT1, GNAT2, GNAZ, GNB1L, GNB2, GNB4, GNB5, GNG2, GNG5, GNL2, GNL3, GNPAT, GNPDA2, GNPNAT1, GNPTG, GNRHR2, GOLGA1, GOLGA2, GOLGA3,
GOLGA4, GOLGB1, GOLIM4, GOLPH3, GOLT1B, GON7, GOPC, GORASP2, GOSR2, GPAA1, GPALPP1, GPAM, GPATCH11, GPATCH2L, GPATCH4, GPBP1L1, GPD2, GPHN, GPHRA, GPHRB, GPI, GPN3, GPR107, GPR108, GPR137,
GPR158, GPR160, GPR161, GPR171, GPR176, GPR176-DT, GPR18, GPR199P, GPR3, GPR63, GPR68, GPS2, GPSM2, GPSM3, GPX8, GRAMD1A, GRAMD1B, GRAMD1C, GRAMD4, GRAP2, GRB2, GRID1, GRIK4, GRINA, GRK4,
GRK5, GRK6, GRM8, GRN, GRPEL1, GRPEL2, GRSF1, GS1-24F4.2, GSAP, GSDMB, GSEC, GSK3A, GSK3B, GSK3B-DT, GSKIP, GSPT1, GSPT2, GSR, GSTA4, GSTA9P, GSTCD, GSTK1, GSTM4, GSTP1, GSTZ1,
GTF2A1, GTF2A1-AS1, GTF2B, GTF2E1, GTF2E2, GTF2F2, GTF2H1, GTF2H2C, GTF2H3, GTF2H4, GTF2I, GTF2IP12, GTF2IRD1P1, GTF3A, GTF3C1, GTF3C2, GTF3C2-AS2, GTF3C3, GTF3C4, GTF3C5, GTF3C6, GTPBP1, GTPBP2, GTPBP3, GTPBP4,
GTPBP8, GTSE1, GTSE1-DT, GUCA2A, GUCD1, GUCY1A1, GUSB, GUSBP11, GVQW3, GXYLT1, GYS1, GZMA, GZMOP, H1-10, H1-5, H2AC12, H2AC13, H2AC14, H2AC15, H2AC17, H2AC20, H2AC21, H2AC25, H2AC4, H2AC6,
H2AC8, H2AX, H2AZ1, H2AZ2, H2AZ2-DT, H2BC11, H2BC12, H2BC13, H2BC14, H2BC15, H2BC17, H2BC18, H2BC21, H2BC27P, H2BC4, H2BC8, H3-3A, H3-3B, H3C11, H3C12, H4C1, H4C12, H4C16, H4C5, H4C8,
H6PD, HACD2, HACD3, HACL1, HADHA, HADHB, HAGH, HAGHL, HAPSTR1, HAS2-AS1, HAUS1, HAUS2, HAUS4, HAUS5, HAUS5-DT, HAUS6, HAUS8, HAVCR2, HAX1, HBS1L, HCCS, HCCS-DT, HCFC1, HCFC1R1, HCG18,
HCG25, HCG27, HCN3, HCP5, HCRTR1, HDAC11, HDAC2, HDAC3, HDAC4, HDAC5, HDAC7, HDAC8, HDAC9, HDDC3, HDGF, HDHD2, HDIP1, HDLBP, HEATR1, HEATR3, HEATR5A, HEATR5A-DT, HEATR5B, HEATR6, HECA,
HECTD1, HECTD2, HECTD3, HEG1, HELB, HELLS, HELQ, HELZ, HEMK1, HENMT1, HERC3, HERC5, HERPUD1, HERPUD2, HERPUD2-AS1, HES1, HES4, HESX1, HEXA, HEXA-AS1, HEXB, HEXD, HEXIM1, HEXIM2, HEY1,
HGH1, HGS, HHAT, HHEX, HHIP, HIBCH, HID1, HIF1A, HIF1A-AS3, HIF1AN, HIGD1A, HIGD2A, HIGD2B, HIKESHI, HILPDA, HILPDA-AS1, HINFP, HINT1, HIPK1, HIPK1-AS1, HIPK2, HIPK3, HIRA, HIRIP3, HIST2H2AA4,
HIVEP1, HJURP, HJV, HK1, HLA-A, HLA-DMA, HLA-E, HLCS, HLCS-AS1, HLF, HLTF-AS1, HM13, HMBOX1, HMBS, HMCES, HMG20A, HMGA1, HMGB1, HMGB2, HMGB3P22, HMGCL, HMGCR, HMGCS1, HMGN1, HMGN2,
HMGN4, HMGXB3, HMGXB4, HMMR, HMOX2, HMX2, HMX3, HNRNPA0, HNRNPA1, HNRNPA1P49, HNRNPA2B1, HNRNPA3, HNRNPAB, HNRNPD, HNRNPDL, HNRNPF, HNRNPH1, HNRNPH3, HNRNPK, HNRNPL, HNRNPM, HNRNPU, HNRNPUL1, HNRNPUL2, HOMER2,
HOOK2, HOTAIRM1, HOXA6, HOXB3, HOXB6, HOXC-AS1, HOXC10, HOXC5, HP1BP3, HPGD, HPS1, HPS3, HPS4, HPS5, HPSE, HRAS, HRCT1, HS2ST1, HSCB, HSD11B1, HSD11B1L, HSD17B12, HSD17B14, HSD17B6, HSD3B7,
HSDL2, HSF1, HSF2BP, HSP90AA1, HSP90AB1, HSP90B1, HSPA14, HSPA1B, HSPA2, HSPA2-AS1, HSPA4, HSPA5, HSPA5-DT, HSPA8, HSPA9, HSPB1, HSPB6, HSPB9, HSPBP1, HSPD1, HSPE1, HSPE1-MOB4, HSPH1, HTATSF1, HTR1A,
HTR1F, HTR2B, HTR5A, HTRA2, HTT, HTT-AS, HUS1, HVCN1, HYAL2, HYAL3, HYCC2, HYI, HYOU1, HYPK, IARS1, IARS2, IBA57, IBA57-DT, IBTK, ICAM2, ICAM4, ICE1, ICE2, ID1, ID3,
IDE, IDH1, IDH1-AS1, IDI1, IDUA, IER3, IER5, IFI16, IFI27L1, IFIH1, IFIT2, IFNAR1, IFNGR1, IFNGR2, IFRD1, IFRD2, IFT122, IFT38, IFT46, IFT52, IFT56, IFT57, IFT70A, IFT74, IFT80,
IFTAP, IGBP1, IGDCC4, IGF1R, IGF2BP1, IGF2BP2, IGF2R, IGFBP2, IGFBP3, IGFLR1, IGHMBP2, IGHV3-37, IGLV6-57, IGSF22, IK, IKZF2, IKZF3, IKZF5, IL10RB, IL12A-AS1, IL17D, IL17RA, IL17RB, IL1RAP, IL21R,
IL23A, IL32, IL34, IL4I1, IL5RA, IL6ST, IL6ST-DT, IL7R, IL9R, ILF2, ILF3, ILF3-DT, ILK, ILKAP, ILRUN, ILRUN-AS1, IMMT, IMP3, IMP4, IMPA1, IMPA2, IMPDH2, INAFM1, INCA1, ING1,
ING2, ING3, ING5, INIP, INKA1, INKA2, INKA2-AS1, INO80, INO80B, INO80B-WBP1, INO80D, INO80E, INPP5A, INPP5B, INPP5D, INSIG1, INSIG1-DT, INTS1, INTS11, INTS12, INTS13, INTS14, INTS15, INTS2, INTS3,
INTS4, INTS5, INTS6, INTS6-AS1, INTS7, INTS8, INTS9, INVS, IP6K2, IPO11, IPO4, IPO5, IPO7, IPO8, IPO9, IPO9-AS1, IPPK, IQCB1, IQCE, IQCH, IQCH-AS1, IQCK, IQGAP1, IQGAP2, IQSEC1,
IRAG1-AS1, IRAG2, IRAK1BP1, IRAK4, IREB2, IRF1, IRF2, IRF2-DT, IRF2BP2, IRF3, IRF7, IRF9, IRS2, IRX5, ISG15, ISL2, ISLR2, ISM1, ISOC1, IST1, ISY1, ISY1-RAB43, ITFG2-AS1, ITGA10, ITGA3,
ITGA4, ITGA5, ITGA6, ITGAE, ITGAL, ITGAV, ITGB1, ITGB1-DT, ITGB1BP1, ITGB2, ITGB3BP, ITGB5, ITK, ITLN2, ITM2C, ITPK1, ITPKB, ITPKB-IT1, ITPR1, ITPR1-DT, ITPR2, ITPRID2, ITPRIP, ITSN1, ITSN2,
IVNS1ABP, IZUMO4, JADE1, JADE2, JAK1, JAK2, JAK3, JAKMIP1, JAKMIP1-DT, JAM3, JAML, JKAMP, JMJD1C, JMJD4, JMJD6, JMJD7, JMJD7-PLA2G4B, JMJD8, JMY, JOSD1, JOSD2, JPH2, JPT1, JPT2, JPX,
JRK, JRKL, JSRP1, JTB, JTB-DT, JUNB, JUND, KALRN, KANK1, KANSL1, KANSL1L, KANSL2, KANSL3, KARS1, KAT14, KAT2A, KAT2B, KAT5, KAT6B, KATNA1, KATNAL1, KATNAL2, KATNB1, KATNBL1, KATNIP,
KAZALD1, KAZALD1-DT, KBTBD11, KBTBD2, KBTBD3, KBTBD4, KBTBD6, KBTBD6-DT, KBTBD8, KCMF1, KCNA2, KCNAB2, KCNB1, KCNH1, KCNH3, KCNH6, KCNIP3, KCNJ10, KCNJ11, KCNJ4, KCNJ5-AS1, KCNK5, KCNN2, KCNN4, KCNQ1OT1,
KCNQ2, KCNQ4, KCNT1, KCTD1, KCTD10, KCTD14, KCTD15, KCTD16, KCTD18, KCTD19, KCTD2, KCTD20, KCTD21-AS1, KCTD3, KCTD5, KCTD7, KCTD9, KDELR2, KDM1A, KDM2A, KDM2B, KDM3A, KDM3B, KDM4A, KDM4B,
KDM4C, KDM4D, KDM5A, KDM5B, KDM6B, KDM8, KDSR, KDSR-DT, KEAP1, KHDRBS1, KHNYN, KHSRP, KIAA0040, KIAA0232, KIAA0319, KIAA0586, KIAA0753, KIAA0825, KIAA1143, KIAA1328, KIAA1586, KIAA1958, KIDINS220, KIF11, KIF14,
KIF15, KIF18B, KIF1B, KIF1C, KIF20A, KIF20B, KIF21A, KIF22, KIF23, KIF23-AS1, KIF26A, KIF27, KIF2A, KIF2C, KIF3A, KIF3B, KIF3C, KIF5B, KIF9, KIFC1, KIFC2, KIN, KIRREL2, KIRREL3, KIZ,
KLC1, KLC2, KLC4, KLF13, KLF2-DT, KLF6, KLF7, KLHDC2, KLHDC3, KLHDC4, KLHDC9, KLHL11, KLHL18, KLHL20, KLHL21, KLHL22, KLHL27, KLHL28, KLHL3, KLHL6, KLHL7, KLLN, KLRG1, KMO, KMT2A,
KMT2C, KMT2D, KMT2E, KMT5A, KMT5B, KNL1, KNOP1, KNSTRN, KNTC1, KPNA2, KPNA3, KPNA4, KPNA5, KPNB1, KPTN, KRABD2, KRABD3, KRIT1, KRR1, KRT8P12, KRTDAP, KSR2, KTN1, KTN1-AS1, KXD1,
KYAT1, L2HGDH, L3HYPDH, L3MBTL2, L3MBTL3, LACTB, LACTB2-AS1, LAIR1, LAMB1, LAMP1, LAMP2, LAMTOR1, LAMTOR2, LAMTOR5, LAMTOR5-AS1, LANCL1, LANCL2, LAP3, LAPTM4B, LAPTM5, LARP1, LARP1B, LARP4, LARP4B, LARP4B-DT,
LARP7, LARS2, LAS1L, LASP1, LATS1, LAX1, LBHD1, LCDR, LCK, LCMT2, LCN12, LCOR, LCORL, LCP2, LDAH, LDB1, LDHA, LDHB, LDLR, LEF1, LEFTY1, LEKR1, LEMD3, LENG1, LENG8,
LENG8-AS1, LETM1, LETM2, LETMD1, LGALS2, LGALS9C, LHB, LHFPL5, LHPP, LIAS, LIG1, LIG3, LIG4, LIMD1, LIME1, LIMK1, LIMS1, LIN37, LIN52, LIN54, LIN7C, LIN9, LINC00229, LINC00339, LINC00471,
LINC00523, LINC00528, LINC00620, LINC00652, LINC00662, LINC00667, LINC00680, LINC00682, LINC00853, LINC00863, LINC00881, LINC00886, LINC00910, LINC00933, LINC01003, LINC01012, LINC01089, LINC01116, LINC01128, LINC01132, LINC01140, LINC01145, LINC01159, LINC01163, LINC01168,
LINC01215, LINC01251, LINC01260, LINC01280, LINC01315, LINC01336, LINC01366, LINC01409, LINC01427, LINC01431, LINC01465, LINC01547, LINC01550, LINC01562, LINC01569, LINC01572, LINC01600, LINC01607, LINC01623, LINC01635, LINC01679, LINC01703, LINC01806, LINC01816, LINC01825,
LINC01844, LINC01864, LINC01923, LINC01962, LINC01970, LINC01972, LINC01979, LINC02029, LINC02068, LINC02166, LINC02168, LINC02202, LINC02210, LINC02352, LINC02391, LINC02404, LINC02453, LINC02458, LINC02482, LINC02609, LINC02611, LINC02614, LINC02615, LINC02709, LINC02733,
LINC02762, LINC02764, LINC02800, LINC02851, LINC02982, LINC02987, LINC03009, LINC03014, LINC03040, LINC03050, LINC03051, LINC03065, LINC03100, LINS1, LIPA, LIPT1, LIPT2, LIPT2-AS1, LITATS1, LMAN2, LMBR1, LMBR1L, LMBRD1, LMF2, LMNB1,
LMNB1-DT, LMO1, LMTK2, LMTK3, LNP1, LNPEP, LNPK, LOC100128362, LOC100130612, LOC100289230, LOC100419293, LOC100506235, LOC100507250, LOC100652758, LOC100996437, LOC101926948, LOC101927018, LOC101927344, LOC101927572, LOC101927609, LOC101927687, LOC101927702, LOC101927822, LOC101928053, LOC101928796,
LOC101929270, LOC101929657, LOC102723305, LOC102723701, LOC105274304, LOC105369147, LOC105369728, LOC105370532, LOC105370921, LOC105371062, LOC105371083, LOC105371240, LOC105372165, LOC105372295, LOC105372480, LOC105372705, LOC105374971, LOC107984643, LOC107984948, LOC107985792, LOC107986277, LOC122526780, LOC124900246, LOC124900275, LOC124900339,
LOC124900372, LOC124901355, LOC124901405, LOC124901449, LOC124902108, LOC124902280, LOC124902629, LOC124902769, LOC124903031, LOC124903037, LOC124903436, LOC124903590, LOC124903629, LOC124903670, LOC124903852, LOC124904039, LOC124904154, LOC124904769, LOC124904795, LOC124904890, LOC124904917, LOC127814295, LOH12CR2, LONP1, LONP2,
LONRF3, LOXL1-AS1, LOXL3, LPAR3, LPAR5, LPCAT3, LPGAT1, LPGAT1-AS1, LPIN2, LPXN, LRCH3, LRFN4, LRIG1, LRIG2-DT, LRP12, LRP3, LRP4, LRP4-AS1, LRP6, LRP8, LRPAP1, LRR1, LRRC1, LRRC14, LRRC23,
LRRC24, LRRC27, LRRC28, LRRC36, LRRC37A3, LRRC37A5P, LRRC37B, LRRC40, LRRC41, LRRC46, LRRC47, LRRC49, LRRC57, LRRC58, LRRC59, LRRC61, LRRC8A, LRRC8B, LRRC8C-DT, LRRC8D, LRRCC1, LRRFIP2, LRRIQ1, LRSAM1, LRWD1,
LSG1, LSM10, LSM11, LSM14A, LSM2, LSM3, LSM4, LSM5, LSM6, LSM7, LSS, LTA4H, LTAP1, LTB4R2, LTBP2, LTBP3, LTBP4, LTN1, LTO1, LTV1, LUC7L, LUC7L2, LUC7L3, LY6K, LY9,
LYAR, LYPLA1, LYPLA2, LYPLAL1, LYPLAL1-DT, LYRM7, LYSET, LYSMD1, LYSMD2, LZIC, LZTFL1, LZTS1, LZTS3, MACF1, MACO1, MACROH2A1, MAD2L1, MADD, MAEA, MAF1, MAFA, MAFK, MAGEF1, MAGI3, MAGOH,
MAGOH-DT, MAGOHB, MAIP1, MAK, MALAT1, MALSU1, MAML1, MAMSTR, MAN1A2, MAN1B1, MAN2A1, MAN2A2, MAN2C1, MANBA, MANBAL, MANEA, MANEA-DT, MANF, MAP1A, MAP1B, MAP1S, MAP2K2, MAP2K5, MAP2K5-DT, MAP2K7,
MAP3K11, MAP3K12, MAP3K13, MAP3K14, MAP3K2, MAP3K2-DT, MAP3K20, MAP3K3, MAP3K5, MAP3K6, MAP3K7, MAP4, MAP4K1, MAP4K2, MAP4K3-DT, MAP4K4, MAP7D1, MAPDA, MAPK1, MAPK14, MAPK1IP1L, MAPK3, MAPK6, MAPK6-DT, MAPK8IP3,
MAPKAP1, MAPKAPK2, MAPKAPK3, MAPKAPK5, MAPKAPK5-AS1, MAPKBP1, MAPRE2, MARCHF2, MARCHF5, MARCHF6, MARCHF6-DT, MARCHF7, MARCHF8, MARK3, MARK4, MARS2, MAST2, MAST4, MASTL, MAT2A, MAT2B, MATCAP2, MATR3, MAU2, MAX,
MAZ, MB, MBD1, MBD3, MBD3L1, MBD4, MBD5, MBD6, MBIP, MBL1P, MBNL1, MBNL1-AS1, MBNL2, MBTD1, MBTPS1, MBTPS2, MCAT, MCCC1, MCEE, MCF2L, MCF2L2, MCIDAS, MCL1, MCM2, MCM3,
MCM3AP, MCM3AP-AS1, MCM4, MCM5, MCM7, MCM8, MCM8-AS1, MCM9, MCMBP, MCOLN1, MCOLN2, MCPH1, MCPH1-DT, MCRIP1, MCRIP2, MCRS1, MCTS2, MCU, MCUR1, MDC1, MDH1, MDH2, MDM2, MDN1, MDP1,
ME2, MEA1, MEAF6, MEAK7, MECR, MED11, MED12L, MED13, MED13L, MED14, MED15, MED16, MED17, MED18, MED19, MED20, MED21, MED22, MED23, MED24, MED25, MED26, MED29, MED30, MED31,
MED4, MED6, MED7, MED8, MED9, MEF2C-AS2, MEIS2, MELK, MELTF, MELTF-AS1, MEMO1P4, MEPCE, MESD, METAP2, Metazoa_SRP, METRN, METTL1, METTL13, METTL14, METTL14-DT, METTL15, METTL16, METTL17, METTL18, METTL21A,
METTL22, METTL23, METTL26, METTL2A, METTL3, METTL4, METTL5, METTL6, METTL8, METTL9, MEX3B, MEX3C, MFAP1, MFAP3, MFGE8, MFNG, MFSD11, MFSD2A, MFSD6, MFSD8, MGAT1, MGAT2, MGAT4A, MGAT5, MGAT5B,
MGLL, MGMT, MGST3, MHENCR, MIA3, MIB1, MIB2, MICA, MICAL2, MICAL3, MICB, MICOS10-DT, MICOS13, MICU2, MIDEAS, MIDN, MIEF1, MIEF2, MIER3, MIF, MIGA1, MINCR, MINDY1, MINDY2, MINDY2-DT,
MINK1, MIOS, MIPEP, MIPEPP3, MIR1205, MIR1289-1, MIR1302-3, MIR1322, MIR150, MIR1538, MIR155HG, MIR17HG, MIR191, MIR223HG, MIR22HG, MIR23A, MIR27A, MIR298, MIR3124, MIR3143, MIR3153, MIR3178, MIR3185, MIR3188, MIR3190,
MIR3199-2, MIR3202-2, MIR320A, MIR3613, MIR3661, MIR3678, MIR378A, MIR3912, MIR3913-1, MIR3928, MIR4258, MIR4425, MIR4449, MIR4453HG, MIR4470, MIR449C, MIR4512, MIR4519, MIR4521, MIR4522, MIR4672, MIR4674, MIR4706, MIR4710, MIR4727,
MIR4728, MIR4754, MIR4795, MIR4999, MIR5087, MIR5091, MIR5188, MIR548AL, MIR567, MIR5695, MIR5696, MIR6090, MIR6853, MIR6855, MIR7-3HG, MIR7153, MIR760, MIR762HG, MIRLET7I, MIRLET7IHG, MIS12, MIS18A, MISO1, MITD1, MIX23,
MKI67, MKNK2, MKRN1, MKRN2, MKRN3, MKS1, MLEC, MLF2, MLH1, MLKL, MLLT1, MLLT10, MLLT3, MLPH, MLX, MLXIPL, MMAB, MMACHC, MMRN1, MMS19, MMS22L, MMUT, MNAT1, MND1, MNMIP1,
MNT, MOAP1, MOB1A, MOB1B, MOB3A, MOB3B, MOB3C, MOCS2, MOCS2-DT, MOCS3, MOGS, MON1B, MON2, MORC2, MORC3, MORF4L1, MORF4L2, MOSMO, MOV10, MPC2, MPDU1, MPDU1-AS1, MPG, MPHOSPH10, MPHOSPH9,
MPI, MPLKIP, MPND, MPRIP, MPST, MPV17L2, MRE11, MRFAP1, MRGBP, MRM1, MRM2, MRM3, MRO, MROH1, MROH6, MROH8, MRPL1, MRPL10, MRPL13, MRPL14, MRPL15, MRPL16, MRPL17, MRPL18, MRPL19,
MRPL20, MRPL20-AS1, MRPL21, MRPL27, MRPL3, MRPL30, MRPL33, MRPL34, MRPL35, MRPL36, MRPL39, MRPL40, MRPL42, MRPL43, MRPL44, MRPL46, MRPL47, MRPL48, MRPL49, MRPL50, MRPL51, MRPL52, MRPL53, MRPL54, MRPL57,
MRPL58, MRPL9, MRPS10, MRPS11, MRPS14, MRPS15, MRPS16, MRPS17, MRPS18B, MRPS18C, MRPS2, MRPS21, MRPS22, MRPS23, MRPS25, MRPS28, MRPS30, MRPS30-DT, MRPS31, MRPS31P5, MRPS34, MRPS35, MRPS5, MRPS9, MRTFA,
MRTO4, MSANTD2, MSANTD2-AS1, MSC-AS1, MSH3, MSH4, MSL2, MSL3, MSL3P1, MSMO1, MSMP, MSRB1, MST1, MSTO1, MT-RNR1, MT-TF, MT-TP, MTA2, MTAP, MTBP, MTCH1, MTCH2, MTCO1P12, MTCO3P12, MTDH,
MTERF1, MTERF3, MTERF4, MTF1, MTF2, MTFP1, MTFR1, MTFR1L, MTFR2, MTG1, MTG2, MTHFD1, MTHFD1L, MTHFD2, MTHFD2L, MTHFR, MTHFS, MTHFSD, MTIF2, MTLN, MTM1, MTMR10, MTMR12, MTMR14, MTMR4,
MTMR9, MTNAP1, MTND5P11, MTOR, MTPAP, MTR, MTREX, MTRF1, MTRFR, MTRR, MTSS1, MTSS2, MUC1, MUL1, MUS81, MUTYH, MVB12A, MVD, MVK, MXD1, MXD3, MXI1, MXRA7, MYB, MYBBP1A,
MYBL1, MYBL2, MYC, MYCBP, MYCBPAP, MYCL, MYD88, MYG1, MYH10, MYH9, MYH9-DT, MYL12-AS1, MYL12A, MYL12B, MYL5, MYL6, MYL6B, MYL6B-AS1, MYNN, MYO19, MYO1B, MYO1B-AS1, MYO1C, MYO1E, MYO3B-AS1,
MYO9A, MYO9B, MYPOP, MYSM1, MZB1, MZF1, MZT2A, N4BP1, N4BP2, N4BP2L2, NAA15, NAA16, NAA20, NAA25, NAA30, NAA35, NAA38, NAA40, NAA50, NAA50P2, NAA60, NAA80, NAB2, NABP1, NABP2,
NACA, NACC1, NADK, NADK2, NADSYN1, NAF1, NAGK, NAGLU, NAGPA, NAIF1, NALT1, NAMPT, NAMPT-AS1, NANP, NANS, NAP1L1, NAPG, NARS1, NASP, NAT14, NBAS, NBEA, NBEAL1, NBEAL2, NBN,
NBPF15, NBPF25P, NBR1, NCAPD2, NCAPD3, NCAPG, NCAPG2, NCAPH, NCAPH2, NCBP1, NCBP2, NCBP2AS2, NCBP3, NCF2, NCK1, NCK1-DT, NCK2, NCKIPSD, NCOA1, NCOA2, NCOA3, NCOA4, NCOA5, NCOA7, NCOR1,
NCSTN, NDC1, NDC80, NDE1, NDEL1, NDFIP2, NDFIP2-AS1, NDOR1, NDRG1, NDRG2, NDRG4, NDST2, NDST3, NDUFA10, NDUFA11, NDUFA12, NDUFA13, NDUFA2, NDUFA3, NDUFA6, NDUFA6-DT, NDUFA7, NDUFA9, NDUFAF1, NDUFAF2,
NDUFAF3, NDUFAF4, NDUFAF5, NDUFAF6, NDUFAF7, NDUFAF8, NDUFB1, NDUFB10, NDUFB2, NDUFB3, NDUFB5, NDUFB7, NDUFB8, NDUFB9, NDUFC1, NDUFC2, NDUFC2-KCTD14, NDUFS1, NDUFS2, NDUFS3, NDUFS4, NDUFS5, NDUFS6, NDUFS7, NDUFV1,
NDUFV1-DT, NDUFV3, NEAT1, NECAB3, NECAP2, NEDD1, NEDD8, NEDD8-MDP1, NEDD9, NEGR1, NEIL3, NEK10, NEK11, NEK5, NEK8, NEK9, NELFA, NELFB, NELFCD, NEMF, NEMP1, NEMP2, NEMP2-DT, NEO1, NEPRO-AS1,
NETO1, NEU1, NEU3, NEURL2, NF2, NFAT5, NFATC1, NFATC2, NFATC2IP, NFATC3, NFE2L1, NFE2L1-DT, NFE2L2, NFE2L3, NFIA, NFIB, NFKB1, NFKB2, NFKBID, NFKBIL1, NFKBIZ, NFS1, NFU1, NFX1, NFYB,
NFYC, NGLY1, NGRN, NHEJ1, NHERF1, NHLRC2, NHLRC3, NHP2, NHSL2, NIF3L1, NIFK, NIN, NINJ2, NINJ2-AS1, NIP7, NIPA2, NIPBL, NIPSNAP2, NIPSNAP3A, NKAP, NKAPD1, NKAPP1, NKD1, NKD2, NKILA,
NKIRAS1, NKIRAS2, NKRF, NKTR, NKX3-1, NLGN2, NLRC3, NLRC5, NLRX1, NMB, NME1, NME1-NME2, NME2, NME4, NME7, NMNAT1, NMRAL1, NMRK1, NMT1, NMT2, NOA1, NOB1, NOC3L, NOC4L, NOCT,
NOL10, NOL12, NOL4L, NOL6, NOL7, NOL8, NOL9, NOLC1, NOM1, NONO, NOP10, NOP14, NOP16, NOP2, NOP53, NOP56, NOP58, NOP9, NORAD, NOSIP, NOTCH1, NOVA1, NOVA1-DT, NOXA1, NPAT,
NPC1, NPEPPSP1, NPHP4, NPL, NPLOC4, NPM1, NPM3, NPR3, NPRL2, NPTN, NPW, NQO1-AS1, NR1D2, NR1H2, NR1H3, NR2C1, NR2C2, NR2C2AP, NR2F2-AS1, NR4A1, NRARP, NRBP1, NRBP2, NRDC, NRDE2,
NREP, NRF1, NRN1, NRP2, NRSN2-AS1, NSA2, NSD2, NSD3, NSFL1C, NSL1, NSMAF, NSMCE1, NSMCE1-DT, NSMCE2, NSMCE3, NSRP1, NSUN2, NSUN4, NSUN5, NSUN6, NT5C, NT5C2, NT5C3A, NT5C3B, NT5M,
NTAN1, NTAQ1, NTMT1, NTPCR, NUBP1, NUBP2, NUBPL, NUCLEOLIN, NUDC, NUDCD1, NUDCD2, NUDCD3, NUDT1, NUDT14, NUDT16-DT, NUDT18, NUDT2, NUDT21, NUDT22, NUDT4, NUDT5, NUDT6, NUDT7, NUF2, NUFIP1,
NUMA1, NUMBL, NUP107, NUP153, NUP155, NUP160, NUP205, NUP210, NUP214, NUP35, NUP37, NUP42, NUP43, NUP50, NUP50-DT, NUP54, NUP58, NUP62, NUP85, NUP88, NUP93, NUP93-DT, NUSAP1, NUTF2, NUTM1,
NUTM2A-AS1, NVL, NXF1, NXPE3, NXT1, NXT2, OAT, OAZ1, OAZ2, OAZ3, OCEL1, OCIAD1, OCIAD2, ODAD1, ODAD2, ODAD4, ODC1, ODR4, OGDHL, OGFOD1, OGFOD2, OGFOD3, OGFR, OGFR-AS1, OGG1,
OIP5, OIP5-AS1, OLA1, OLFM2, OLFML2B, OMA1, OPA1, OR10T2, ORAI1, ORC1, ORC2, ORC4, ORC6, ORMDL1, ORMDL2, OSBP, OSBP2, OSBPL11, OSBPL7, OSCAR, OSER1, OSER1-DT, OSGEP, OSGEPL1, OSGEPL1-AS1,
OSGIN1, OSGIN2, OSM, OSR2, OST4, OSTC, OSTF1, OSTM1, OTUB2, OTUD4, OTUD5, OTUD6B, OTUD6B-AS1, OTUD7B, OTULIN, OTULIN-DT, OTX1, OVCA2, OXA1L, OXA1L-DT, OXLD1, OXNAD1, OXR1, OXSM, OXSR1,
P2RX4, P2RX5, P2RX5-TAX1BP3, P2RY8, P3H1, P4HA1, P4HA3, P4HB, PA2G4, PAAF1, PABIR1, PABIR3, PABPC1, PABPC1L, PABPC4, PABPN1, PACC1, PACRGL, PACS1, PAF1, PAFAH1B1, PAFAH1B2, PAFAH1B2P2, PAFAH2, PAG1,
PAICS, PAIP1, PAIP2, PAK1, PAK4, PALB2, PALD1, PALS2, PAN2, PANK1, PANK1-AS1, PANK2, PANK3, PANK4, PANX1, PAPOLA, PAPOLG, PAPSS1, PAQR3, PAQR4, PAQR8, PARAIL, PARD3, PARD6A, PARG,
PARK7, PARL, PARM1, PARN, PARP1, PARP10, PARP11, PARP12, PARP2, PARP3, PARP6, PARP8, PARP9, PARPBP, PARS2, PARVG, PATL1, PATL1-DT, PATL2, PAX9, PAXBP1, PBK, PBLD, PBRM1, PBX1,
PBX2, PBX3, PBXIP1, PCAT7, PCBP1-AS1, PCBP2, PCBP3, PCBP4, PCCB, PCDH1, PCDH9, PCDHB7, PCED1A, PCED1B, PCF11, PCGF3, PCGF6, PCID2, PCIF1, PCK2, PCLAF, PCM1, PCMTD1, PCMTD2, PCNA,
PCNP, PCNT, PCNX1, PCNX2, PCNX3, PCNX4, PCNX4-DT, PCSK2, PCSK4, PCSK5, PCSK6, PCSK6-AS1, PCYOX1, PCYOX1L, PCYT1A, PDCD10, PDCD11, PDCD2, PDCD2L, PDCD4, PDCD6, PDCD6IP, PDCL3, PDE2A, PDE2A-AS1
